Organism: Homo sapiens
Source: Orphanet rare diseases and associated genes

Associated genes (1):
- TTPA (alpha tocopherol transfer protein): disease-causing germline mutation(s)

Disease: Ataxia with vitamin E deficiency
A neurodegenerative disease belonging to the inherited cerebellar ataxias mainly characterized by progressive spino-cerebellar ataxia, loss of proprioception, areflexia, and is associated with a marked deficiency in vitamin E.
Identifier: ORPHA:96
Parent terms: is a Disorder of other vitamins and cofactors metabolism and transport; is a Neurometabolic disease; is a Rare hereditary metabolic disease with peripheral neuropathy; is a Autosomal recessive metabolic cerebellar ataxia; is a Rare disorder with progressive generalized retinal disorder as a major feature
